Organism: Mus musculus (genes given as human orthologs)
Source: Harmonizome dataset MPO Gene-Phenotype Associations
Set type: phenotype
Association: gene-phenotype associations from phenotyping studies of knockout mice
Measurement: association by various assays depending on phenotype

Genes (28):
- MAP3K4 (mitogen-activated protein kinase kinase kinase 4)
- CSRNP1 (cysteine and serine rich nuclear protein 1)
- SOX11 (SRY-box transcription factor 11)
- BMP7 (bone morphogenetic protein 7)
- HOXA5 (homeobox A5)
- RPL38 (ribosomal protein L38)
- CHUK (component of inhibitor of nuclear factor kappa B kinase complex)
- FSTL1 (follistatin like 1)
- SMARCAD1 (SNF2 related chromatin remodeling ATPase with DExD box 1)
- SEMA3A (semaphorin 3A)
- RPS7 (ribosomal protein S7)
- TRAF4 (TNF receptor associated factor 4)
- SCHIP1 (schwannomin interacting protein 1)
- MLLT3 (MLLT3 super elongation complex subunit)
- PTCH1 (patched 1)
- ARID5B (AT-rich interaction domain 5B)
- DPPA4 (developmental pluripotency associated 4)
- GPC3 (glypican 3)
- HOXD3 (homeobox D3)
- HOXA10 (homeobox A10)
- EN1 (engrailed homeobox 1)
- TIPARP (TCDD inducible poly(ADP-ribose) polymerase)
- HOXC9 (homeobox C9)
- PHC2 (polyhomeotic homolog 2)
- ZFAND5 (zinc finger AN1-type containing 5)
- HOXD8 (homeobox D8)
- SGPL1 (sphingosine-1-phosphate lyase 1)
- SSBP3 (single stranded DNA binding protein 3)

Set: asymmetric rib-sternum attachment
loss of bilateral symmetry in rib attachments to the sternum (Mammalian Phenotype Ontology, MP_0008146)
Link: http://www.informatics.jax.org/searches/Phat.cgi?id=MP:0008146
